Gene set: anterior lateral plate mesoderm
Species: Danio rerio
Database: FishEnrichr library Anatomy GeneRIF
Set type: genes linked to the term through PubMed papers that mention both

Genes (9):
eaf2, bmp2b, tbx16, brd2a, cyp26a1, lama1, eaf1, wnt8a, dcaf7
